Curated gene-disease associations, Comparative Toxicogenomics Database
Organism: Homo sapiens

Deafness, Autosomal Recessive 2: MYO7A (OMIM 600060)
Deafness, Autosomal Recessive 21: TECTA (OMIM 603629)
Deafness, Autosomal Recessive 22: OTOA (OMIM 607039)
Deafness, Autosomal Recessive 23: PCDH15 (OMIM 609533)
Deafness, Autosomal Recessive 26: GAB1 (OMIM 605428)
Deafness, Autosomal Recessive 28: TRIOBP (OMIM 609823)
Deafness, Autosomal Recessive 3: MYO15A (PMID 33372036)
Deafness, Autosomal Recessive 30: MYO3A (OMIM 607101)
Deafness, Autosomal Recessive 31: WHRN (OMIM 607084)
Deafness, Autosomal Recessive 32: CDC14A (PMID 27259055, 29293958)
Deafness, Autosomal Recessive 35: ESRRB (OMIM 608565)
Deafness, Autosomal Recessive 37: MYO6 (OMIM 607821)
Deafness, Autosomal Recessive 39: HGF (OMIM 608265)
Deafness, Autosomal Recessive 42: ILDR1 (OMIM 609646)
Deafness, Autosomal Recessive 44: ADCY1 (OMIM 610154)
Deafness, Autosomal Recessive 48: CIB2 (PMID 23023331)
Deafness, Autosomal Recessive 49: MARVELD2 (OMIM 610153)
Deafness, Autosomal Recessive 53: COL11A2 (OMIM 609706)
Deafness, Autosomal Recessive 59: PJVK (OMIM 610220)
Deafness, Autosomal Recessive 6: TMIE (OMIM 600971)
Deafness, Autosomal Recessive 63: LRTOMT (OMIM 611451)
Deafness, Autosomal Recessive 66: DCDC2 (OMIM 610212)
Deafness, Autosomal Recessive 67: LHFPL5 (PMID 30177809)
Deafness, Autosomal Recessive 68: S1PR2 (OMIM 610419)
Deafness, Autosomal Recessive 7: TMC1 (OMIM 600974)
Deafness, Autosomal Recessive 77: LOXHD1 (OMIM 613079)
Deafness, Autosomal Recessive 79: TPRN (OMIM 613307)
Deafness, Autosomal Recessive 9: OTOF (OMIM 601071)
Deafness, Autosomal Recessive, 24: RDX (OMIM 611022)
Deafness, Congenital, and Onychodystrophy, Autosomal Dominant: ATP6V1B2 (OMIM 124480)
Deafness, Congenital, with Inner Ear Agenesis, Microtia, and Microdontia: FGF3 (OMIM 610706)
Deafness, Sensorineural, And Male Infertility: CATSPER2 (OMIM 611102); STRC (OMIM 611102)
Deafness, Sensorineural, Autosomal-Mitochondrial Type: COX1 (OMIM 500008); RNR1 (OMIM 500008); TRNS1 (OMIM 500008)
Deafness, X-Linked 1: PRPS1 (OMIM 304500)
Deafness, X-Linked 4: SMPX (OMIM 300066)
Deafness, X-Linked 5: AIFM1 (OMIM 300614)
Deafness, autosomal dominant nonsyndromic sensorineural 17: MYH9 (OMIM 603622)
Death, Sudden: ACE (PMID 15331425); AGT (PMID 17502491); TRPM4 (PMID 30391667)
Deficiency Diseases: CCS (PMID 12514262); CP (PMID 12514262); SOD1 (PMID 12514262)
Dehydrated Hereditary Stomatocytosis, Pseudohyperkalemia, and Perinatal Edema: PIEZO1 (OMIM 194380)
